Organism: Mus musculus
Source: miEAA, NPInter mature

microRNAs (6):
- mmu-miR-448-3p
- mmu-miR-497a-5p
- mmu-miR-217-5p
- mmu-miR-155-5p
- mmu-miR-33-5p
- mmu-miR-153-3p

microRNA set: NONMMUG025759
